Organism: Homo sapiens
Source: Gene Ontology annotations
Aspect: cellular component
Evidence codes: IBA biological aspect of ancestor; IEA electronic annotation

Genes annotated directly (3):
- COL14A1 (collagen type XIV alpha 1 chain): is active in, IBA
- KAZALD1 (Kazal type serine peptidase inhibitor domain 1): is active in, IBA | located in, IEA
- VIT (vitrin): is active in, IBA | located in, IEA

Genes annotated directly: located in, IEA (7):
ADAMTSL4 CCDC80 ECM2 EGFLAM TNC VWA1 VWC2

Further genes annotated to more specific terms (225):
ABI3BP ACAN ADAMTSL3 ADAMTSL5 ADIPOQ AEBP1 AMBN AMELX AMELY ANOS1 ASPN BCAN BGLAP BGN BMPER BSPH1 CCN1 CCN2 CCN3 CCN4 CCN5 CCN6 CDCP2 CHAD CHADL
CILP CILP2 COCH COL10A1 COL11A1 COL11A2 COL12A1 COL16A1 COL18A1 COL1A1 COL1A2 COL20A1 COL21A1 COL22A1 COL24A1 COL26A1 COL27A1 COL2A1 COL3A1 COL5A1 COL5A2 COL5A3 COL6A1 COL6A2 COL6A3
COL8A1 COL8A2 COL9A1 COL9A2 COL9A3 COMP CRELD1 CRELD2 CRIM1 CRISPLD2 CTHRC1 DCN DMBT1 DMP1 DPT DSPP ECM1 EDIL3 EFEMP1 EFEMP2 ELN ELSPBP1 EMID1 EMILIN1 EMILIN2
EMILIN3 EPYC EYS FBLN1 FBLN2 FBLN5 FBLN7 FBN1 FBN2 FBN3 FGA FGB FGG FGL1 FGL2 FMOD FN1 FNDC1 FNDC7 FNDC8 GAS6 GLDN HAPLN1 HAPLN2 HAPLN3
HAPLN4 HMCN1 HMCN2 HSPG2 IBSP IGFALS IGFBP1 IGFBP2 IGFBP3 IGFBP4 IGFBP5 IGFBP6 IGFBP7 IGFBPL1 IGSF10 IMPG1 IMPG2 KCP KERA LGI1 LGI2 LGI3 LGI4 LOX LOXL1
LOXL2 LOXL3 LOXL4 LRG1 LTBP1 LTBP2 LTBP3 LTBP4 LUM MATN1 MATN2 MATN3 MATN4 MEPE MFAP1 MFAP2 MFAP3 MFAP4 MFAP5 MFGE8 MGP MMRN1 MMRN2 MXRA5 NCAN
NDNF NELL2 NYX OGN OIT3 OMD OPTC OTOG OTOL1 PCOLCE PCOLCE2 PODN PODNL1 POMZP3 POSTN PRELP PXDN PXDNL RELN RSPO1 RSPO2 RSPO3 RSPO4 SBSPON SLIT1
SLIT2 SLIT3 SMOC1 SMOC2 SNED1 SPARC SPARCL1 SPOCK1 SPOCK2 SPOCK3 SPON1 SPON2 SPP1 SRPX SRPX2 SVEP1 TECTA TECTB TGFBI THBS1 THBS2 THBS3 THBS4 THSD4 TINAG
TINAGL1 TNFAIP6 TNN TNR TNXA TNXB TSKU TSPEAR VCAN VTN VWA2 VWA3A VWA3B VWA5A VWA5B1 VWA5B2 VWA7 VWCE VWDE VWF ZP1 ZP2 ZP3 ZP4 ZPLD1

GO term: interstitial matrix
A type of extracellular matrix found in interstitial connective tissue, characterized by the presence of fibronectins, proteoglycans, and types I, III, V, VI, VII and XII collagens.
Identifier: GO:0005614
Parent terms: is a extracellular matrix
Child terms with annotated genes: gel phase of interstitial matrix (31); solid phase of interstitial matrix (205)
